# oral ectoderm

Organism: Danio rerio
Source: FishEnrichr library Phenotype GeneRIF
Set type: genes linked to the term through PubMed papers that mention both

Genes (10):
mir140 wnt9b wnt5b 192346 frzb gpc4 wnt9a shha pdgfra wls
